GO term: positive regulation of apoptotic DNA fragmentation
Species: Homo sapiens
Database: Gene Ontology annotations
Description: Any process that activates or increases the frequency, rate or extent of apoptotic DNA fragmentation.
Identifier: GO:1902512
Synonyms: positive regulation of DNA catabolic process during apoptosis; positive regulation of DNA catabolism during apoptosis; positive regulation of DNA fragmentation involved in apoptotic nuclear change; positive regulation of endonucleolytic DNA catabolic process involved in apoptosis; up regulation of apoptotic DNA fragmentation; up regulation of DNA catabolic process during apoptosis
Parent terms: is a regulation of apoptotic DNA fragmentation; is a positive regulation of DNA catabolic process
Regulates: positively regulates apoptotic DNA fragmentation
Aspect: biological process
Evidence codes: IDA direct assay; IEA electronic annotation; IMP mutant phenotype

Genes annotated directly (4):
- IL6 (interleukin 6): involved in, IMP (part of cellular response to glucose stimulus; occurs in retinal blood vessel endothelial cell) PMID:28433754
- ENDOG (endonuclease G): involved in, IEA
- CASP3 (caspase 3): involved in, IDA PMID:14713960
- BAX (BCL2 associated X, apoptosis regulator): involved in, IMP PMID:11350920

Complexes and other annotated entities (1):
- Caspase-3 complex: involved in, IDA PMID:14713960
